Organism: Homo sapiens
Source: miEAA, miRWalk GO mature

microRNAs (17):
- hsa-let-7b-5p
- hsa-miR-125b-2-3p
- hsa-miR-1296-5p
- hsa-miR-149-5p
- hsa-miR-183-5p
- hsa-miR-193b-3p
- hsa-miR-200c-3p
- hsa-miR-222-3p
- hsa-miR-23a-3p
- hsa-miR-29c-5p
- hsa-miR-320a-3p
- hsa-miR-346
- hsa-miR-361-5p
- hsa-miR-365a-3p
- hsa-miR-484
- hsa-miR-615-3p
- hsa-miR-92a-3p

microRNA set: GO0070461 saga type complex
